Gene set: apoptosisinducer
Species: Homo sapiens
Database: Harmonizome dataset GeneRIF Biological Term Annotations
Set type: biological term
Association: gene-biological term associations from literature-supported statements describing functions of genes
Measurement: association by literature curation

Genes (7):
BIRC5, ID1, ID3, TERT, TP53, TP53INP1, ZBTB16
